Cell type: Notochord cells, Embryos
Species: Mus musculus
Database: singleCellBase
Papers: A single-cell molecular map of Mouse gastrulation and early organogenesis
Tissue: Embryos

Markers, PMID 30787436 (3):
Chrd, Foxa2, Noto
